Organism: Drosophila melanogaster
Source: Gene Ontology annotations
Aspect: cellular component
Evidence codes: IBA biological aspect of ancestor; IDA direct assay; IEA electronic annotation; NAS non-traceable author statement; TAS traceable author statement

Genes annotated directly (45):
- ADD1 (ADD domain-containing protein 1): located in, IDA PMID:27514026
- Atf-2 (Activating transcription factor-2): located in, IDA PMID:21703449
- blanks (blanks): located in, IDA PMID:27514026
- Cap-G (Chromosome associated protein G): colocalizes with, IDA PMID:23637630
- CG2129 (uncharacterized protein): located in, IDA PMID:27514026
- crol (crooked legs): located in, IDA PMID:27514026
- D1 (D1 chromosomal protein): located in, IDA PMID:27514026
- del (deadlock): located in, IDA PMID:28847004
- dmt (dalmatian): located in, IDA PMID:20503358
- Dp1 (Dodeca-satellite-binding protein 1): located in, IDA PMID:10393197
- e(y)3 (enhancer of yellow 3): located in, IDA PMID:15616585
- Fkbp39 (FK506-binding protein 39kD): located in, IDA PMID:27514026
- Hmt4-20 (Histone methyltransferase 4-20): located in, IDA PMID:19487560
- HP1b: located in, IDA PMID:23744945; IEA
- HP1c: located in, IEA
- HP1e: located in, IEA
- HP4: located in, IDA PMID:19487560; IDA PMID:27514026
- HP5: located in, IDA PMID:27514026
- HP6: located in, IDA PMID:27514026
- Hr83 (Hormone receptor 83): located in, IDA PMID:27514026
- Hrb87F (Heterogeneous nuclear ribonucleoprotein at 87F): located in, IDA PMID:27514026
- Kdm4A (Lysine demethylase 4A): located in, IDA PMID:27514026
- l(3)neo38 (lethal (3) neo38): located in, IDA PMID:27514026
- Lhr (Lethal hybrid rescue): located in, IDA PMID:17124320; IDA PMID:21366928; IDA PMID:22457639; IDA PMID:27514026
- moon (moonshiner): located in, IDA PMID:28847004
- neb (nebbish): located in, IDA PMID:9396743
- Nnk (Nicknack): colocalizes with, IDA PMID:33169670
- NSD (Nuclear receptor binding SET domain protein): located in, IDA PMID:37176149
- Odj (Oddjob): located in, IDA PMID:27514026
- Orc2 (Origin recognition complex subunit 2): is active in, IBA | located in, IDA PMID:9363940
- piwi (P-element induced wimpy testis): located in, IDA PMID:17875665
- prod (proliferation disrupter): located in, IDA PMID:11483958; IDA PMID:27514026
- rhi (rhino): colocalizes with, IDA PMID:19732946 | located in, IDA PMID:28847004
- Rif1 (Rap1 interacting factor 1): located in, IDA PMID:22712556; IDA PMID:26022086; IDA PMID:29746464
- Su(var)2-HP2 (Su(var)2-HP2): located in, IDA PMID:12376620; IDA PMID:27514026
- Su(var)205 (Suppressor of variegation 205): located in, IDA PMID:12376620; NAS PMID:12771122; IDA PMID:16980400; IDA PMID:21703449; 1 more
- Su(var)3-7 (Suppressor of variegation 3-7): located in, IDA PMID:27514026
- Su(var)3-9 (Suppressor of variegation 3-9): located in, TAS PMID:12815720; IDA PMID:27514026
- SuUR (Suppressor of Under-Replication): located in, IDA PMID:27514026
- TfIIA-S (Transcription-factor-IIA-S): located in, IDA PMID:28847004
- Tlk (Tousled-like kinase): located in, IDA PMID:27514026
- Trf2 (TATA box binding protein-related factor 2): located in, IDA PMID:28847004
- Usp7 (Ubiquitin-specific protease 7): located in, IDA PMID:15749019
- woc (without children): located in, IDA PMID:16364909
- XNP (XNP): colocalizes with, IDA PMID:27514026

Further genes annotated to more specific terms (14):
- Boh1 (Buddy of Hmr 1)
- Boh2 (Buddy of Hmr 2)
- CG7137 (uncharacterized protein)
- CG8289 (uncharacterized protein)
- Chro (Chromator)
- Hmr (Hybrid male rescue)
- MED17 (Mediator complex subunit 17)
- MED26 (Mediator complex subunit 26)
- mei-S332 (meiotic from via Salaria 332)
- Oxp (Oxpecker)
- SA1 (Stromalin 1)
- Sirt1 (Sirtuin 1)
- Trl (Trithorax-like)
- vtd (verthandi)

GO term: heterochromatin
A compact and highly condensed form of chromatin that is refractory to transcription.
Identifier: GO:0000792
Synonyms: transcriptionally inactive chromatin; transcriptionally silent chromatin
Parent terms: is a chromatin
Child terms with annotated genes: pericentric heterochromatin (28); intercalary heterochromatin (1); rDNA heterochromatin (2)
